microRNA set: MIR4239
Organism: Arabidopsis thaliana
Source: miEAA, miRBase Family precursor

microRNAs (1):
- ath-MIR4239
